GO term: positive regulation of mitotic actomyosin contractile ring assembly
Species: Candida dubliniensis CD36
Database: Gene Ontology annotations
Description: Any process that activates or increases the frequency, rate or extent of mitotic actomyosin contractile ring assembly.
Identifier: GO:1903501
Synonyms: positive regulation of actomyosin contractile ring assembly involved in cytokinesis after mitosis; positive regulation of contractile ring assembly involved in mitotic cytokinesis; positive regulation of cytokinesis, actomyosin contractile ring assembly involved in mitotic cytokinesis; positive regulation of mitotic cytokinesis, actomyosin contractile ring assembly; up regulation of actomyosin contractile ring assembly involved in cytokinesis after mitosis; up regulation of contractile ring assembly involved in mitotic cytokinesis
Parent terms: is a positive regulation of mitotic cytokinetic process; is a regulation of mitotic actomyosin contractile ring assembly; is a positive regulation of cytokinesis, actomyosin contractile ring assembly
Regulates: positively regulates mitotic actomyosin contractile ring assembly
Aspect: biological process
Evidence codes: IEA electronic annotation

Genes annotated directly (1):
- DBF2 (serine/threonine-protein kinase): acts upstream of or within, IEA
